Transcription factor: sall4 (spalt-like transcription factor 4)
Species: Danio rerio
Database: TFLink, small- and large-scale evidence

Targets (2835):
-, a2m2a, aass, abca2, abcb6a, abcc1, abcc6a, abcd4, abcf2a, abhd13, abhd14a, abhd17ab, abhd6a, abi3bpa, abitram, abtb3a, acap1, acap2a, acap2b, acbd5b, acbd6, acd, ache, ackr3b, acot14,
acsf3, acsl4a, acss3, actr2b, actr3b, actr6, acvr1c, acvr2aa, acvr2ba, adam10a, adam15, adamts3, adat2, adck2, add3a, adgrd2, adgrl4, adh8b, admp, adnp2b, adoa, adss2, aebp2, afap1l1a, afap1l1b,
afdna, aftphb, agap3, agbl5, agfg1a, agk, ago3a, agpat3, agrn, agtpbp1, ahcyl2b, ahnak, ahr1a, ahsa1b, aipl1, ajuba, akap10, akap12b, akap13b, akt1s1, akt2, aldh18a1, aldh1a2, aldh3a2a, aldh3a2b,
aldh4a1, aldoaa, aldob, alg10, alkbh3, alkbh8, allc, alpl, amotl2b, ampd2a, ampd2b, anapc11, anapc13, anapc15, anapc7, angptl4, ankra2, ankrd13a, ankrd33ba, ankrd40, ankrd50l, ankrd54, anks3, ano5a, ano9a,
anp32e, anxa11a, anxa11b, aoc2, ap2b1, ap3m2, ap5s1, ap5z1, apbb3, apela, aplnrb, apol, apool, aqp11, aqp9b, arb2a, arf2a, arf5, arf6b, arfgef3, arfip2b, arhgap21a, arhgap22b, arhgap23b, arhgap24,
arhgap36, arhgef1, arhgef11, arhgef12b, arhgef15b, arhgef16, arhgef19, arid3a, arl14ep, arl2bp, arl4aa, arl4d, arl5c, arl8, armc7, armc8, arpc5a, arpc5lb, arpp19a, arr3b, arrb2b, arrdc2, arrdc3a, arsk, arvcfb,
arxb, asb11, asb13a.1, asb3, asb5b, ascl1a, asl, aspg, aspm, astn1, asxl1, atad1a, atf3, atf4a, atf7ip, atg7, atl2, atm, atmin, atosb, atp10a, atp1b1a, atp1b3a, atp2a3, atp2b3a,
atp5mc3a, atp5pd, atp6v1aa, atp7a, atp8a1, atpaf1, atpsckmt, atraid, atrn, atrnl1a, atxn1a, atxn1b, aup1, aurkaip1, auts2a, auts2b, aven, axin2, azin1a, azin1b, b3gat3, b3glcta, b3gnt2b, b3gnt5b, b3gnt7,
b4galnt4a, b4galt7, b9d1, babam1, bace2, bag1, bag5, bahcc1a, bahcc1b, bambia, barhl2, barx2, batf, baxa, baz1a, bbof1b, bbox1, bbs1, bcap29, bcap31, bcar1, bcar3, bcat2, bcl11aa, bcor,
bcs1l, bdnf, bet1l, bicral, blmh, blzf1, bmal1b, bmp7a, bmpr1bb, bmpr2a, bnip3lb, bnip4, boc, bora, borcs6, borcs8, bpnt1, brd4, brd7, brd8b, brf1b, brf2, bsx, btbd10a, btbd6b,
btbd7, btg2, btg3, btr32, c1d, c1galt1a, c1qtnf12, ca16b, ca7, cacna1g, calb2b, calcoco1a, calm1a;calm1b;calm2a;calm2b;calm3a;calm3b, calua, camk2d1, camkmt, cand2, cant1b, capgb, capn15, capns1b, capsla, card11, cars1, caska,
cbarpb, cbfa2t2, cblb, cbr4, ccdc106b, ccdc120a, ccdc160, ccdc169, ccdc186, ccdc28b, ccdc30, ccdc40, ccdc57, ccdc87, ccdc97, cckbra, ccnc, ccnd1, ccnd2a, ccndbp1, ccndx, ccnjl, ccnl1a, ccnyl1, ccpg1,
ccsapb, cct5, cct7, ccz1, cd164, cd28, cd34, cd81a, cd82b, cd9b, cdc123, cdc16, cdc25b, cdc34a, cdc42bpaa, cdc42bpb, cdc42ep4b, cdc42l, cdc73, cdh2, cdh26.1, cdh6, cdhr5-rs, cdk17, cdk2,
cdk5rap2, cdkn1a, cdkn1ca, cdon, cdr2l, cdx4, cebpa, cebpg, cecr2, celsr1a, celsr2, cemip2, cenpe, cenpf, cenpi, cenpo, cenpp, cenpu, cep15, cep152, cep162, cep170aa, cep170b, cep20, cep290,
cep44, cep55, cep63, cep72, cers1, cers2a, cers3a, cert1a, cetn2, cfap410, ch25h, chac2, chaf1a, chaf1b, chd4a, chd4b, ches1, chfr, chico, chl1a, chl1b, chmp2a, chmp2bb, chmp3, chrna5,
chst1, chst10, chst14, chtopa, churc1, ciao3, ciapin1, ciarta, cib1, cirbpb, cirop, cisd1, cited1, cited2, cited4a, cited4b, ckap2l, clcc1, cldn15a, clk2a, cln3, clns1a, clocka, clpb, clstn3,
clta, cluha, cmtm6, cmtm7, cnn3b, cnot6l, cnot8, cnpy1, cnsta, cnstb, cntfr, cntn2, coa4, coa5, coa6, cobl, cog6, col12a1a, col14a1a, col18a1a, col4a5, col4a6, col6a1, commd2, copa,
cops2, cops4, copz1, coq3, coq9, coro2aa, cox11, cox16, cox20, cox4i1, cox5b2, cox6c, coxfa4a, cpap, cpdp, cpm, cpn1, cpsf1, cpsf2, cptp, crabp2a, cradd, cratb, crb1, crb2a,
crb3a, crcp, creb1a, creb3l2, creld1a, creld2, crhr2, crip3, crlf1b, crot, crtap, cry1a, cry2, cry3b, crygm2d14, cryzl1, csmd1a, csnk1a1, cspp1b, csrnp1b, csrnp3, cst14b.1, ctbp1, ctdsp2, ctdspl3,
ctdspla, ctdsplb, ctnna1, ctnnal1, ctnnb1, ctnnbl1, ctnnd2b, ctps1a, ctsd, ctu2, cuedc1b, cul1a, custos, cux1a, cux2b, cwc27, cwf19l1, cwf19l2, cxadr, cxcl12b, cxxc1a, cxxc5b, cyb561d1, cyb5r2, cyba,
cybc1, cyc1, cyp1a, cyp26a1, cyp2ad3, cyp2k16, cyp2p7, cyp2v1, cyp2y3, cyp39a1, cysltr1, czib, d2hgdh, dab1b, dab2ipa, dact1, dact2, dact3a, dad1, dag1, dalrd3, dap3, daxx, dbf4, dbndd1,
dbx1a, dchs1b, dclk2a, dcph1, dcun1d3, dcun1d4, ddah2, ddc, ddit4, ddost, ddrgk1, ddx1, ddx19b, ddx20, ddx27, ddx39aa, ddx42, ddx54, ddx55, ddx6, decr1, dennd3a, dennd6b, deptor, derl2,
desi1b, desi2, dhcr7, dhfr, dhrs11a, dhrs12, dhrs13a.3, dhrs13l1, dhrs3b, dhrsx, dhx30, dhx32b, dhx34, dhx37, dhx8, diablob, dido1, dip2ca, dipk1aa, dixdc1a, DKEY-238C7.11, dkk1b, dla, dlc, dlc1,
dld, dleu7, dll4, dlx4b, dlx5a, dmbx1a, dna2, dnaaf19, dnai4, dnajb11, dnajb12a, dnajb1a, dnajb9a, dnajc11b, dnajc14, dnajc2, dnajc24, dnajc28, dnajc4, dnal1, dnali1, dnase1l4.2, dnm1l, dnmt3ab, dnmt3bb.1,
dok4, dok7b, dpagt1, dpf2, dph1, dpysl3, dram1, drc11, drc12, drll.3, dscc1, dtd2, dtnba, dtx3, dtx4a, dub, dus3l, dusp12, dusp22b, dusp6, dym, dync1li2, dynlt1a, dyrk2, ebf1a,
ebf2, ece1, echs1, eci2, ecsit, edc4, ednraa, eef1b2, eef2a.2, eef2k, eefsec, efcab7, efemp2b, efhd1, efna1a, efna4, efna5a, efr3ba, efs, egln3, ehhadh, eif2ak2, eif2b3, eif2d, eif2s1a,
eif3f, eif3jb, eif4a1b, eif4ea, eif4ebp3l, eif4enif1, eif4g3a, eif5, elavl3, elf1, ell, ell2, eloal, elovl5, elovl6, elovl8a, elp1, elp2, emc7b, emc9, emilin2b, eml3, eml4, enc1, endouc,
enoph1, enosf1, entpd1, eny2, epb41l4a, epb41l4b, epcam, epdr1, epha2a, epha2b, epha4a, ephb4a, ephx2, epn2, epn3a, eps15, epyc, erap1a, ercc3, ercc5, ercc6, ercc8, ergic1, esrra, esrrga,
esrrgb, esyt1b, etfb, etv4, etv5a, etv5b, etv7, eva1ba, eve1, evi5b, ewsr1a, exo5, exoc2, exoc3, exosc2, extl2, eya1, eya2, ezh1, f3b, fabp3, fahd1, fam107b, fam110d, fam117aa,
fam120a, fam120b, fam120c, fam131bb, fam174c, fam219b, fam3a, fam49a, fam49al, fam76b, fam83h, fan1, fance, fancg, fasn, fat2, fat3a, fbn3, fbp1a, fbxl18, fbxl3a, fbxl5, fbxl6, fbxo2, fbxo46,
fbxo8, fbxw11b, fdps, fermt1, fez1, fezf2, fgd6, fgf19, fgf4, fgfbp1b, fgfr1b, fgfr2, fgfr3, fgfr4, fh, fhl1b, fhl3a, fignl2, fitm2, fkbp10a, fkbp14, fkbp3, fkbp5, fkrp, flad1,
flncb, flot2a, flot2b, flrt3, flvcr2b, fmnl3, fn1a, fndc3ba, fndc3bb, fndc5b, fnip2, fosb, foxa2, foxa3, foxb1a, foxb1b, foxc1a, foxd3, foxd5, foxi1, foxj3, foxm1, foxn3, foxn4, foxo1b,
foxp2, foxq2, foxred1, frem1b, frk, frmd4ba, frmd6, frmd8, frzb, fscn2b, fth1b, ftr06, ftr36, ftr90, fuca1.2, fuca2, furina, fus, fut9a, fxyd11, fyrd1, fzd10, fzd7a, fzd7b, fzd9b,
g2e3, g3bp1, g3bp2a, g6pc3, gab3, gabpb1, gadd45aa, gadd45ab, gadd45bb, gadd45ga, gadd45gb.1, galnt11, galnt16, galnt6, galnt7, gas6, gata2a, gatad2ab, gatd1, gatd3a, gbx1, gclm, gde1, gdf10a, gdf3,
gdf6a, gdpd2, gdpd5b, get1, get3, gfer, gfm2, gfod1, gfra1a, ggh, ghra, ginm1, git2a, gjc4b, gjd2b, gje1a, gk5, gkap1, glb1l, glg1b, gli1, glis2a, glmnb, glra4a, glrx2,
glsa, gltpa, glulb, glyctk, gnaia, gnav1, gne, gng12b, gng5, gnl3, gnpat, gnptab, gnsa, golga3, gon4lb, gorasp1b, got2a, gpaa1, gpat3, gpatch11, gpc5b, gpr135, gpr137, gpr137c, gpr146,
gpr160, gpsm1b, gpt2, gpx1a, gramd1ba, gramd1c, grb10b, grb2b, greb1, greb1l, grin3bb, grsf1, grxcr1b, gsap, gse1b, gsnb, gss, gsta.1, gstcd, gstk1, gstp1.2, gsx1, gtf2a1l, gtf2f2a, gtf2h2,
gtf3c5, gtpbp1, gtpbp1l, gtpbp8, guca1aa, gucy1b1, guk1a, h3f3a;h3f3b.1;h3-5;h3f3d, hacd1, hacl1, hapln1b, haus7, hbbe1.1, hbegfb, hccsb, hcfc1a, hcls1, hdac12, hdac6, hdac9b, hddc3, hdlbpa, hdlbpb, helz, hemk1,
hephl1a, her1, her11, her12, her13, her4.1, her4.2, her5, her7, her8a, herpud2, hes3, hes4, hes6, hesx1, hgh1, hgsnat, hhat, hibadhb, hic2, hif1al, hira, hirip3, hist1h2a11, hist1h2a2,
hist1h2a3, hist1h4l, hlfb, hmbox1a, hmga1a, hmgb1b, hmgb2a, hmgcra, hmgn1a, hmgn1b, hmgn3, hmgxb3, hmox1a, hnf1ba, hnf4g, hnrnpa3, hnrnpl, hnrnpr, homer3b, homeza, hook2, hopx, hoxa10b, hoxa13a, hoxa13b,
hoxa2b, hoxa3a, hoxa4a, hoxa9a, hoxb1a, hoxb1b, hoxb3a, hoxb4a, hoxb5a, hoxb5b, hoxb7a, hoxc1a, hoxc3a, hoxc5a, hoxc6b, hoxd11a, hoxd4a, hp1bp3, hpca, hpcal4, hps1, hps4, hrasa, hrasb, hrob,
hs3st1l2, hs6st1b, hsh2d, hsp90ab1, hspa12a, hspa13, hspa8, hspa9, hspb1, hspd1, hspe1, htatsf1, hyal2a, hyal2b, hyou1, hypk, ibtk, ical1, ice1, ice2, id1, idh3g, ier2a, ier2b, ier5,
ier5l, ifit8, ift172, ift20, ift56, iftap, igdcc4, igf2a, igf2bp2b, ighmbp2, igl4v10, iglon5, igsf8, il6st, ilf2, im:7138239, im:7138535, im:7152348, imp3, impdh1b, impdh2, ing1, ing2, ing5b, inhbb,
inka1a, ino80c, inpp1, inpp5b, inpp5l, insm2, ints11, ints12, ints13, ints14, ip6k2b, ipo11, ipo4, ipo9, iqce, irak1, irf2b, irf5, irf9, irs2a, irx1a, irx2a, irx7, isl1a, ism1,
ist1, itga5, itga8, itgb3bp, itih5, itpk1a, jag1a, jag1b, jagn1a, jagn1b, jakmip1, jdp2b, jhy, jkamp, jmjd1cb, jph3a, jpt2, jtb, june, kat14, kat5a, kat8, kazald2, kaznb, kbtbd2,
kbtbd8, kcna1a, kcnj10a, kcnj11l, kcnj1b, kcnk1a, kctd12.2, kdm1a, kdm2ab, kdm6a, kdm6ba, kdm7aa, kdm8, keap1a, keap1b, khdc4, kidins220b, kif16bb, kif18a, kif1b, kif25, kif26ab, kif2c, kif3b, kif3ca,
kirrel2, klf11b, klf12a, klf12b, klf17, klf2a, klf3, klf8, klhl13, klhl21, klhl24a, klhl3, klhl42, kpna2, kpna6, kri1, kti12, kxd1, kyat1, l1camb, lamb1a, lamb2, lamp2, large2, larp4b,
larp6b, las1l, lats2, lcp2b, ldb1a, ldb3a, ldha, ldlrad2, ldlrad4a, ldlrad4b, ldlrap1b, lef1, lenep, leo1, lepr, letm1, lfng, lgals3a, lgr4, lhfpl2b, lhfpl4b, lhx5, lifra, lig4, limk1b,
limk2, lims1, lin28ab, lingo1b, lipeb, lipg, lipt2, lix1, lix1l, llgl1, llgl2, lmnb1, lmo1, lmo2, lmo3, lmtka, LOC100535338, LOC100535931, LOC100537556, LOC100537850, LOC101884800, LOC103911912, LOC108190731, LOC141380945, LOC147830828,
LOC564564, LOC565039, LOC571446, LOC571912, LOC797032, LOC797436, LOC797620, LOC799265, lpar4, lpar6a, lrp3, lrrc4.1, lrrc41, lrrc58b, lrrc59, lrrc8ab, lrrk2, lrrn1, lrrtm1, lsm14aa, lsp1a, lsp1b, lss, ly6pge, lyn,
lypd6b, lyrm1, lzts2a, m6pr, macc1, maea, mafk, magi1b, mak16, manea, maoa, map2k4b, map3k14a, map3k20a, map3k8, map4k5, map4k6, mapk12b, mapk3, mapk6, mapkbp1, marchf1, marcksl1a, marcksl1b, mark4b,
marveld1, mastl, mbd3a, mbd3b, mblac2, mboat7, mcee, mcf2la, mcfd2, mcm6, mcrip1, mcu, mdka, mdkb, meaf6, med19a, med23, med29, med7, mef2d, meis1a, meis1b, meis2b, meis3, mettl15,
mettl17, mettl22, mex3b, mffb, mfge8b, mfn1b, mfsd1l, mfsd2ab, mgat1b, mgat3a, mhc1zea, mia3, mical1, micall2a, micall2b, mid1ip1l, mier1b, miga2, mims1b, mims2, mindy2, minpp1a, mipb, mis12, mitd1,
mixl1, mkks, mkln1, mknk1, mknk2b, mkrn2, mkrn2os.1, mkxb, mlf2, mllt10, mmp15a, mmp17b, mmp9, mmut, mnat1, mob1a, mob1ba, mocs3, mpdu1b, mphosph10, mphosph8, mpp2a, mpp2b, mpped1, mpped2,
mpped2a, mrap2a, mri1, mroh1, mrpl1, mrpl13, mrpl16, mrpl18, mrpl21, mrpl3, mrpl37, mrpl39, mrpl43, mrpl45, mrpl48, mrpl58, mrps12, mrps18b, mrps2, mrps21, mrps25, mrps27, mrps30, mrps31, mrps35,
mrs2, mrto4, msantd1, msi2b, msl1a, msmo1, msrb1, msrb3, msx1b, msx3, mtbp, mterf2, mterf4, mtf2, mthfd1l, mtif2, mtmr3, mtmr7a, mtmr7b, mtor, mtrr, mvda, mxb, mxd4, mxi1,
mxra5a, mybl1, mycb, mycbp2, mycn, myg1, myl13, mylkb, myo1b, myo1ea, myo5ab, myo7aa, myo9bl, mysm1, mzt1, naa30, nab1b, nabp1a, nadk2, nadsyn1, naglu, nagpa, naif1, napbb, napepld,
nat16, nav1a, nav2a, nbas, ncam1a, ncanb, ncbp2as2, ncbp3, nck1b, ncoa1, ncoa3, ncoa4, ncor1, ndc1, ndc80, nde1, ndfip1, ndp, ndrg3b, ndst2a, ndufa1, ndufa12, ndufaf2, ndufaf6, ndufaf7,
ndufb2, ndufb6, ndufb7, ndufc2, ndufs3, ndufv2, ndufv3, necap1, nectin3b, nek3, nek7, nelfb, net1, neurl4, neurod6a, neurog1, nexn, nf1a, nfasca, nfe2l2b, nfe2l3, nfia, nfic, nfil3-6, nfkb1,
nfkb2, nfkbil1, nfyba, ngfb, ngly1, ngs, nhej1, nhlh2, nhp2, nhsl1b, nid1b, nid2a, nipa2, nisch, nkd1, nkd2a, nkrf, nkx2-9, nkx2.2a, nkx2.7, nln, nlrc5, noazfp, noc2l, noctb,
nol10, nol7, nol8, nop10, nop16, nop56, nopchap1, notch2, notch3, noto, nova1, nox1, npas1, npc1, npffr1l2, npm1a, npm1b, npr3, nprl3, npy, nqo1, nr1d2b, nr1d4a, nr1h5, nr1i2,
nr2f2, nr2f5, nr2f6b, nr3c1, nr4a1, nr6a1a, nradd, nrarpb, nrde2, nrg1, nrip1a, nrp1a, nrp2a, nsa2, nsd1a, nsd2, nsfl1c, nsl1, nsmaf, nsmfa, nsrp1, nsun3, ntaq1, ntn5, nuak2,
nubp1, nubp2, nubpl, nucb2a, nudcd1, nudt13, nudt17, nudt4b, nudt5, nudt9, numbl, nup205, nup54, nutf2l, nvl, nxt2, nyap2b, oaz1b, oc90, ociad1, ocrl, odf2b, ogfod2, olig2, olig4,
oma1, ophn1, opn1mw4, opn1sw2, oprl1, optc, optn, orc5, osbpl5, otulina, otulinb, otx2a, otx2b, ovol1b, p2ry1, p3h2, p3h4, pabpc1a, pacsin1b, pafah1b1a, pagr1, pak6a, pald1a, palld, palm1b,
palm2akap2, pals2b, pank4, pappab, paqr3a, pard3ab, pard3bb, pard6gb, parp2, pars2, patl2, pax2a, pax3a, pax3b, pax6a, pax6b, pbx1b, pbx2, pbx3b, pcbd1, pcbp4, pcca, pcdh18a, pcdh18b, pcdh8.1,
pcf11, pcmtd1, pcna, pcnx4, pcolce2b, pcp4l1, pdcd2, pdcd4a, pdcd5, pde1a, pde4ba, pde4cb, pde4dip, pde6ha, pdgfra, pdk1, pdk2a, pdrg1, pds5a, pdzrn4, peli3, pelo, per1a, per1b, perp,
pex19, pex2, pex3, pfklb, pfn2b, pgam5, pgap1, pgap6, pgpep1, pgpep1l, phactr3a, phb2a, phc2a, phc3b, phf10, phf12b, phf21aa, phf23a, phf8, phgdh, phlda3, phldb1b, phox2a, phox2bb, picalmb,
pigq, pik3c2a, pik3ca, pik3ip1, pik3r3b, pim1, pim2, pimr93, pip5k1ba, pir, pitx2, pkd1l2b, pkdccb, pknox1.2, plcb1, plcd1b, plch1, plcxd1.1, pld7, plekha1b, plekha8, plekhg2, plekhg4, plekhg5b, plekhg7,
plekhh2, plekhm3, plekho1a, plex9.2, plk2a, plk3, plod2, plod3, plp2b, plpp3, pls3, plscr3a, plxna2, plxnb1b, plxnb2a.1, plxnb3, pmm2, pmp22b, pnp5a, pnpla3, pnrc2, pnx, pofut4, poglut2, poglut3,
pola1, poldip2, poli, polr1a, polr1b, polr2a, polr2l, polr2m, polr3b, polr3gla, polr3glb, ponzr5, popdc1, pora, porcnl, pou2f1b, pou3f3b, pou5f3, pou6f1, ppa1b, ppap2d, ppardb, ppcdc, ppcs, ppfibp1b,
ppfibp2b, pphln1, ppifa, ppih, ppil3, ppm1f, ppp1caa, ppp1cab, ppp1r10, ppp1r13bb, ppp1r14aa, ppp1r14ab, ppp1r14bb, ppp1r17, ppp1r3c2a, ppp1r3ca, ppp1r3g, ppp1r8b, ppp1r9ba, ppp1r9bb, ppp2caa, ppp2r5cb, ppp2r5ea, ppp2r5eb, ppp6r2a,
ppt1, ppt2b, ppwd1, prcc, prdm13, prdx1, prdx4, prdx5, prep, prepl, prickle1a, prickle1b, prickle2b, prickle3, prkab1a, prkcdb, prox1a, proza, prpf40a, prr12a, prss16, prss23, prss35, prtga, prune1,
psd2, psip1a, psma4, psma5, psmb1, psmb2, psmb7, psmc4, psmd10, psmd8, psme2, psme3ip1, ptbp2a, ptcd3, ptch2, ptenb, ptgdsb.1, pth1r, ptk6a, ptmaa, ptmab, ptp4a2a, ptp4a2b, ptp4a3b, ptpdc1a,
ptpn11a, ptprdb, ptprea, ptprga, ptprn2, pts, pttg1ipa, puf60b, pvalb7, pwwp2a, pxdc1b, pxk, pycr1b, pygo1, qpct, r3hdm4, r3hdml, rab11bb, rab13, rab14l, rab18a, rab1ab, rab2a, rab34b, rab40c,
rab41, rab42b, rab6a, rab8a, rab9b, rabac1, rabif, rabl3, rabl6b, rac1a, racgap1, rad1, rad21a, rad54b, rad54l, rad54l2, rag1, ralgapa1, rapgef2b, rapgef4a, rapgef5a, rapgefl1, rarab, rarga, rasal2,
rasd2a, rasgef1ba, rasgef1bb, rasl11b, rassf5, raver2, rax, rbck1, rbm14a, rbm19, rbm27, rbm33a, rbm33b, rbm34, rbm4.2, rbm43, rbm44, rbms2b, rbp7a, rc3h2, rca2.1, rcc2, rce1a, rcn1, rell2,
rerea, retreg1, rev1, rev3l, rexo4, rfc4, rffl, rfng, rft1, rftn2, rfx4, rfxap, rgcc, rgl1, rgma, rgmd, rgs11, rgs12a, rgs12b, rgs6, rhno1, rhoab, rhoac, rhobtb4, rhoj,
rhoq, rhot1a, rhot2, rhoua, ric3a, rin2a, rint1, ripor1, ripply1, rit1, rlim, rmdn3, rnaseh2c, rnd3a, rnf144aa, rnf144ab, rnf145b, rnf166, rnf215, rnf217, rnf41l, rnf6, rnmt, robo4, rock2a,
ror2, rpa3, rpe, rpl18, rpl37, rpl9, rpp25l, rps13, rps14, rps15, rps27l, rps6kc1, rpz2, rragd, rrp15, rrs1, rsad1, rskra, rspo2, rsrc2, rtn3, rttn, rufy2, ruvbl1, ruvbl2,
rx2, rxfp3.3a1, rxraa, s100u, saal1, sack1d, sall1a, samd10b, sar1b, sarnp, sars1, sash1a, satb1a, saxo6, sc5d, scaf11, scamp3, scamp4, scara5, scarb1, scarb2a, scarb2c, scg3, schip1, scly,
scml2, scn1laa, sco2, scrn3, scube1, scube2, scube3, scyl1, sdc4, sdf2, sdf4, sdhaf1, sdhaf3, sebox, sec13, sec24a, sec61a1b, sec61g, seh1l, sel1l, selenon, selenoo1, selenop2, selenow1, sema3ab,
sema3fb, sema4e, sema6cb, senp2, senp7b, septin12, septin6, septin8a, sergef, serinc1, serinc2, serinc3, serpine1, serpine2, serpinh1a, serpinh1b, sesn1, setd1a, setd6, sf3a2, sf3a3, sf3b4, sf3b5, sf3b6, sfi1,
sfrp1a, sfrp5, sfswap, sfxn3, sgca, sgms1b, sgms2a, sgpl1, sgpp1a, sh2b1, sh2d1aa, sh2d3ca, sh3bp4a, sh3glb1a, sh3pxd2b, shcbp1, shisa10.1, shisa2a, shisa2b, shprh, shq1, si:busm1-57f23.1, si:ch1073-145m9.1, si:ch1073-165f9.2, si:ch1073-188e1.1,
si:ch1073-287p18.1, si:ch1073-303k11.2, si:ch1073-513e17.1, si:ch211-106f21.1, si:ch211-113a14.18, si:ch211-113a14.19, si:ch211-113a14.22, si:ch211-120k19.1, si:ch211-12e13.1, si:ch211-130h14.4, si:ch211-136a13.1, si:ch211-137a8.4, si:ch211-150o23.3, si:ch211-155e24.3, si:ch211-157b11.12, si:ch211-160o17.3, si:ch211-161h7.4, si:ch211-166a6.5, si:ch211-167j6.3, si:ch211-170d8.2, si:ch211-173m16.2, si:ch211-175m2.5, si:ch211-180n24.3, si:ch211-191d2.2, si:ch211-191i18.2,
si:ch211-191j22.3, si:ch211-197h24.8, si:ch211-198n5.11, si:ch211-199g17.2, si:ch211-1i11.3, si:ch211-202a12.4, si:ch211-207c6.2, si:ch211-207d6.2, si:ch211-209a2.2, si:ch211-212k18.5, si:ch211-216l23.2, si:ch211-223a10.1, si:ch211-225b7.5, si:ch211-232i5.1, si:ch211-235f12.2, si:ch211-236d3.4, si:ch211-243j20.2, si:ch211-250c4.3, si:ch211-256e16.3, si:ch211-261p9.4, si:ch211-262h13.3, si:ch211-267e7.3, si:ch211-271b14.1, si:ch211-271e10.2, si:ch211-276i12.9,
si:ch211-285f17.1, si:ch211-40k21.5, si:ch211-40k21.9, si:ch211-51e8.2, si:ch211-51h9.7, si:ch211-57n23.4, si:ch211-71m22.5, si:ch211-74m13.1, si:ch211-86h15.1, si:ch73-103b9.2, si:ch73-109d9.4, si:ch73-127m5.2, si:ch73-138e16.5, si:ch73-138e16.6, si:ch73-138n13.1, si:ch73-141c7.1, si:ch73-167f10.1, si:ch73-184c24.1, si:ch73-206p6.1, si:ch73-221f6.1, si:ch73-234b20.5, si:ch73-236c18.8, si:ch73-269m14.2, si:ch73-274k23.1, si:ch73-299h12.4,
si:ch73-314g15.3, si:ch73-335l21.1, si:ch73-335l21.2, si:ch73-335l21.3, si:ch73-350k19.1, si:ch73-364h19.1, si:ch73-366l1.5, si:ch73-367f21.4, si:ch73-375g18.1, si:ch73-41e3.7, si:ch73-54f23.4, si:ch73-93k15.5, si:dkey-100n23.3, si:dkey-10f21.4, si:dkey-11c5.11, si:dkey-121a9.3, si:dkey-162b23.4, si:dkey-165a24.10, si:dkey-165a24.9, si:dkey-172h23.2, si:dkey-182i3.10, si:dkey-188g12.1, si:dkey-192l18.9, si:dkey-192p21.6, si:dkey-193n17.9,
si:dkey-194g4.1, si:dkey-195m11.8, si:dkey-196j8.2, si:dkey-199f5.8, si:dkey-210j14.4, si:dkey-21c1.8, si:dkey-221h15.4, si:dkey-224e22.2, si:dkey-230p4.1, si:dkey-234h16.7, si:dkey-237i9.1, si:dkey-23a13.22, si:dkey-23i12.11, si:dkey-23n7.10, si:dkey-244a7.1, si:dkey-253d23.9, si:dkey-287g12.6, si:dkey-28b4.8, si:dkey-29b11.3, si:dkey-29d8.3, si:dkey-29p10.4, si:dkey-30k6.5, si:dkey-31c13.1, si:dkey-33c12.4, si:dkey-34e4.1,
si:dkey-34f9.3, si:dkey-3d18.5, si:dkey-42i9.4, si:dkey-43k4.5, si:dkey-49n23.1, si:dkey-56m19.5, si:dkey-57k2.7, si:dkey-72l14.3, si:dkey-76p14.2, si:dkey-77f5.3, si:dkey-79d12.5, si:dkey-7j14.5, si:dkey-88l16.5, si:dkey-93m18.3, si:dkey-98f17.5, si:dkeyp-100a1.6, si:dkeyp-34f6.4, si:dkeyp-68b7.5, si:dkeyp-69c1.9, si:dkeyp-72h1.1, si:dkeyp-82a1.6, si:rp71-1g18.1, si:rp71-1h20.5, si:rp71-1h20.9, si:zfos-223e1.2,
si:zfos-2326c3.2, si:zfos-905g2.1, si:zfos-943e10.1, siah1, sipa1, sipa1l1, siral1, sirt2, six3a, six3b, six4a, six7, skia, skib, skor1a, skor1b, slc10a7, slc12a7a, slc16a1b, slc17a5, slc19a1, slc1a2b, slc24a1, slc25a10b, slc25a19,
slc25a39, slc25a3b, slc25a40, slc25a43, slc25a51b, slc25a55a, slc26a5, slc33a1, slc33a2, slc35a3b, slc35a4, slc35f2, slc38a11, slc39a1, slc39a14, slc3a2b, slc41a2a, slc41a2b, slc41a3, slc43a3a, slc46a3, slc4a1ap, slc4a1b, slc4a7, slc52a2,
slc5a6b, slc66a1, slc6a22.1, slc7a14a, slc7a1b, slc7a3a, slco4a1, slit1a, slit2, slx4ip, smad2, smad5, smad6a, smad7, smarca2, smarca4a, smarcc2, smchd1, smg1, smg9, smim12, smim19, smim5, smo, smtnl2,
smu1b, smurf1, smyd2b, snap23.1, snap29, snapc1b, snapc2, snapc3, snapin, snip1, snrka, snrnp27, snrnp35, snrpc, snx11, snx13, snx17, snx22, snx25, snx8a, sobpb, socs3a, socs7, sorbs2b, sort1a,
sos1, sos2, sowahaa, sox10, sox12, sox14, sox18, sox19a, sox19b, sox2, sox3, sox4a, sox5, sox6, sp2, sp3b, sp4, sp5a, sp5b, sp5l, sp8a, sp8b, sparc, spartb, spcs1,
spdl1, specc1la, specc1lb, sphk2, spink2.1, spopla, spout1, spra, spred3, spry2, spry4, spryd7b, spsb3b, spsb4a, sptb, sptbn1, sptlc2b, srbd1, srd5a3, srek1ip1, srfa, srm, srp9, srr, srrd,
srrm4, srsf11, srsf2a, srsf5b, ss18, ssbp1, ssbp4, ssr1, ssuh2rs1, st14a, st6galnac5a, st8sia6, stat1b, stat3, steap4, stip1, stk11ip, stom, stoml2, stpg1, stub1, stx4, stx5a, stx8, stxbp1b,
stxbp4, stxbp6l, sub1a, suclg2, sufu, sugct, sulf1, sulf2a, sumf2, supt5h, supt6h, supt7l, surf1, surf6, suz12a, sv2a, svbp, syf2, syne2b, syngr3a, synj1, synm, sypa, syt1a, syt5b,
sytl5, tada2a, taf11, taf1a, taf1b, tagln3b, tanc2a, tap1, tarbp1, tars1, tars3, tatdn3, tax1bp1b, tbc1d2, tbc1d32, tbcb, tbce, tbcelb, tbl1x, tbl1xr1a, tbl1xr1b, tbx16l, tbx2a, tbx2b, tbx6,
tbxta, tcaim, tcf12, tcf25, tcf7l2, tdgf1, tdrkh, tefb, tefm, telo2, tent4a, tent5c, terf1, terf2ip, tescb, tet2, tet3, tex264a, tfam, tfap2a, tfap2b, tfdp1b, tfpi2, tfpia, tfpt,
tfr1b, tgfbr3, tgfbrap1, tgif1, th, thada, thap12b, thbs3a, them4, thg1l, thoc1, thsd7aa, thy1, tiam1a, tiam1b, timeless, timm17b, tjp1a, tjp2a, tlcd1, tle2a, tle3a, tle3b, tlk2, tll1,
tm9sf4, tma16, tmbim4, tmcc3, tmco4, tmed2, tmem101, tmem106bb, tmem109, tmem116, tmem129, tmem132e, tmem141, tmem147, tmem165, tmem167b, tmem168a, tmem176l.3a, tmem179bb, tmem183a, tmem186, tmem209, tmem214, tmem216, tmem218,
tmem237a, tmem238a, tmem242, tmem243b, tmem256, tmem259, tmem30b, tmem35a, tmem37, tmem39b, tmem41aa, tmem47, tmem68, tmem9b, tmlhe, tmsb4x, tnfaip8l1, tnfrsf19, tnnc1b, tnpo1, tnrc6ba, tns3.2, tob1a, tob1b, tomm34,
top1mt, top2b, topbp1, toporsa, tor1, tor3a, tox, tox4b, tp53, tp53i13, tp53inp1, tp63, tp73, tpbg, tpbg1b, tpcn3, tpmt.1, tpmt.2, tprkb, tpx2, tra2a, tra2b, trabd2a, traf2a, traf7,
trafd1, trappc11, trim2a, trim33l, trim35-28, trim35-7, trim47, trim67, trioa, trmt10c, trmt11, trmt112, trmt2b, trmt61b, trmu, trpc6b, trpm2, trpm4a, trpm5, trpm6, trps1, trrap, tsc22d1, tsen15, tsen54,
tshz3b, tslig3b, tsn, tspan12, tspan14, tspan17, tspan18b, tspan36, tspan37, tspan5b, tspan9a, ttc1, ttc17, ttc32, ttc36, ttc4, ttc5, ttc6, ttc7a, tti2, ttn.1, ttr, ttyh3a, tuba1c, tuba8l2,
tubb2b, tubgcp3, tulp3, tulp4b, tut1, twf1a, twnk, twsg1a, txnl4a, txnl4b, txnrd2.2, tyw1, tyw2, uba3, uba5, ubap1la, ube2al, ube2d1b, ube2d2, ube2e3, ube2f, ube2g1a, ube2g2, ube2j2, ube2q1,
ube2r2, ube2v1, ube2z, ubfd1, ubiad1, ubl3a, ubl3b, ubox5, ubr4, ubtf, ufsp1, ufsp2, ugcg, ugdh, ugt1b1, ugt1b7, ugt5b1, ugt5b2, ugt5b3, ugt5b4, umad1, unc119a1, unc5b, uncx4.1, unkl,
unm_hu7910, unm_sa34860, uqcc1, uqcc4, uqcc5, uqcrc1, uqcrc2b, urb1, usb1, usf1, usf2, usf3, uso1, usp12a, usp12b, usp14, usp28, usp3, usp30, usp36, usp54a, utp20, uts2r1, uvssa, vash2,
vav3b, vax1, vcana, vcanb, vcpip1, ved, ventx, vezt, vgll3, vma12, vox, vps13c, vps29, vps33b, vps35l, vps37d, vps4a, vps4b, vps54, vps72b, vrtn, waslb, wbp1la, wdcp, wdfy4,
wdpcp, wdr36, wdr43, wdr45, wdr45b, wdr48b, wdr62, wdr76, wdr83os, wdr89, wipf2a, wnt11, wnt11f2, wnt3, wnt3a, wnt5b, wnt8a, wnt8b, wrap73, wsb2, wtip, wwc3, wwp2, wwtr1, xdh,
xpo1a, xpo1b, xpo5, xpo6, xrcc2, xrcc3, xrcc6, xrn1, xylt1, yars1, yeats4, yes1, yif1a, yipf6, yrk, ythdf1, ythdf2, ythdf3, ywhaqa, zbed4l2, zbtb10, zbtb11, zbtb16a, zbtb16b, zbtb18,
zbtb24, zbtb2b, zbtb3, zc3h18, zcchc2, zcchc24, zdhhc13, zdhhc15a, zdhhc20b, zdhhc24, zeb2a, zeb2b, zfhx3a, zfhx4, zfpm1, zfyve9a, zgc:110006, zgc:153867, zgc:194285, zic2b, zic5, zmat1, zmiz1a, zmpste24, zmynd11,
zmynd19, znf1004, znf142, znf143a, znf148, znf207a, znf292a, znf319b, znf341, znf385b, znf395b, znf407, znf408, znf438, znf503, znf521, znf576.2, znf609b, znf646, znf668, znf703, znf706, znf710a, znf770, znf827,
znf865, znf990, zng1a, znhit1, znhit2, znrf2a, znrf3, zranb2, zranb3, zyx
